Organism: Homo sapiens
Source: DisGeNET, curated associations
Class: Disease or Syndrome

Associated genes (101):
- BDNF (brain derived neurotrophic factor): score 0.31; CTD; 3 papers
- ABAT (4-aminobutyrate aminotransferase): score 0.30; CTD; 1 papers
- ACAT1 (acetyl-CoA acetyltransferase 1): score 0.30; CTD; 1 papers
- ACHE (acetylcholinesterase (Yt blood group)): score 0.30; CTD; 2 papers
- ADCYAP1 (adenylate cyclase activating polypeptide 1): score 0.30; CTD; 1 papers
- ADORA2A (adenosine A2a receptor): score 0.30; CTD; 1 papers
- ADRA1B (adrenoceptor alpha 1B): score 0.30; CTD; 1 papers
- AGT (angiotensinogen): score 0.30; CTD; 1 papers
- ALAD (aminolevulinate dehydratase): score 0.30; CTD; 1 papers
- ALPL (alkaline phosphatase, biomineralization associated): score 0.30; CTD; 2 papers
- APEX1 (apurinic/apyrimidinic endodeoxyribonuclease 1): score 0.30; CTD; 1 papers
- APOE (apolipoprotein E): score 0.30; CTD; 1 papers
- ATP7A (ATPase copper transporting alpha): score 0.30; CTD; 1 papers
- BCHE (butyrylcholinesterase): score 0.30; CTD; 3 papers
- CAT (catalase): score 0.30; CTD; 3 papers
- CCK (cholecystokinin): score 0.30; CTD; 1 papers
- CHAT (choline O-acetyltransferase): score 0.30; CTD; 1 papers
- CHRM1 (cholinergic receptor muscarinic 1): score 0.30; CTD; 5 papers
- CHRNA3 (cholinergic receptor nicotinic alpha 3 subunit): score 0.30; CTD; 1 papers
- CHRNA4 (cholinergic receptor nicotinic alpha 4 subunit): score 0.30; CTD; 2 papers
- CHRNA5 (cholinergic receptor nicotinic alpha 5 subunit): score 0.30; CTD; 2 papers
- CHRNA7 (cholinergic receptor nicotinic alpha 7 subunit): score 0.30; CTD; 5 papers
- CHRNB4 (cholinergic receptor nicotinic beta 4 subunit): score 0.30; CTD; 2 papers
- CLU (clusterin): score 0.30; CTD; 1 papers
- ABCC2 (ATP binding cassette subfamily C member 2): score 0.30; CTD; 1 papers
- CNR1 (cannabinoid receptor 1): score 0.30; CTD; 1 papers
- CRH (corticotropin releasing hormone): score 0.30; CTD; 6 papers
- CYP11A1 (cytochrome P450 family 11 subfamily A member 1): score 0.30; CTD; 1 papers
- DRD1 (dopamine receptor D1): score 0.30; CTD; 2 papers
- DRD2 (dopamine receptor D2): score 0.30; CTD; 3 papers
- DRD3 (dopamine receptor D3): score 0.30; CTD; 1 papers
- FAAH (fatty acid amide hydrolase): score 0.30; CTD; 1 papers
- FGF2 (fibroblast growth factor 2): score 0.30; CTD; 1 papers
- FOXG1 (forkhead box G1): score 0.30; CTD; 1 papers
- FOS (Fos proto-oncogene, AP-1 transcription factor subunit): score 0.30; CTD; 4 papers
- GABRA5 (gamma-aminobutyric acid type A receptor subunit alpha5): score 0.30; CTD; 1 papers
- GAD2 (glutamate decarboxylase 2): score 0.30; CTD; 2 papers
- GAMT (guanidinoacetate N-methyltransferase): score 0.30; CTD; 1 papers
- GNB3 (G protein subunit beta 3): score 0.30; CTD; 1 papers
- GRIK1 (glutamate ionotropic receptor kainate type subunit 1): score 0.30; CTD; 1 papers
- HTR1A (5-hydroxytryptamine receptor 1A): score 0.30; CTD; 3 papers
- HTR1B (5-hydroxytryptamine receptor 1B): score 0.30; CTD; 1 papers
- IDH2 (isocitrate dehydrogenase (NADP(+)) 2): score 0.30; CTD; 1 papers
- IFNB1 (interferon beta 1): score 0.30; CTD; 1 papers
- IL1B (interleukin 1 beta): score 0.30; CTD; 1 papers
- IL6 (interleukin 6): score 0.30; CTD; 1 papers
- IMPA1 (inositol monophosphatase 1): score 0.30; CTD; 1 papers
- INS (insulin): score 0.30; CTD; 2 papers
- KCNA2 (potassium voltage-gated channel subfamily A member 2): score 0.30; CTD; 1 papers
- KCNJ11 (potassium inwardly rectifying channel subfamily J member 11): score 0.30; CTD; 1 papers
- KCNQ2 (potassium voltage-gated channel subfamily Q member 2): score 0.30; CTD; 1 papers
- LEP (leptin): score 0.30; CTD; 1 papers
- LETM1 (leucine zipper and EF-hand containing transmembrane protein 1): score 0.30; CTD; 1 papers
- MECP2 (methyl-CpG binding protein 2): score 0.30; CTD; 1 papers
- MT3 (metallothionein 3): score 0.30; CTD; 1 papers
- NGF (nerve growth factor): score 0.30; CTD; 1 papers
- NGFR (nerve growth factor receptor): score 0.30; CTD; 1 papers
- NOS1 (nitric oxide synthase 1): score 0.30; CTD; 1 papers
- NOS2 (nitric oxide synthase 2): score 0.30; CTD; 1 papers
- NPY (neuropeptide Y): score 0.30; CTD; 3 papers
- OPRK1 (opioid receptor kappa 1): score 0.30; CTD; 2 papers
- OPRM1 (opioid receptor mu 1): score 0.30; CTD; 2 papers
- OXT (oxytocin/neurophysin I prepropeptide): score 0.30; CTD; 6 papers
- PAM (peptidylglycine alpha-amidating monooxygenase): score 0.30; CTD; 1 papers
- PDYN (prodynorphin): score 0.30; CTD; 1 papers
- POLG (DNA polymerase gamma, catalytic subunit): score 0.30; CTD; 2 papers
- POMC (proopiomelanocortin): score 0.30; CTD; 6 papers
- PRKCD (protein kinase C delta): score 0.30; CTD; 1 papers
- PTGS2 (prostaglandin-endoperoxide synthase 2): score 0.30; CTD; 1 papers
- PVALB (parvalbumin): score 0.30; CTD; 1 papers
- REST (RE1 silencing transcription factor): score 0.30; CTD; 1 papers
- SLC1A1 (solute carrier family 1 member 1): score 0.30; CTD; 1 papers
- SLC2A1 (solute carrier family 2 member 1): score 0.30; CTD; 3 papers
- SLC6A1 (solute carrier family 6 member 1): score 0.30; CTD; 1 papers
- SLC6A2 (solute carrier family 6 member 2): score 0.30; CTD; 1 papers
- SLC8A1 (solute carrier family 8 member A1): score 0.30; CTD; 1 papers
- SLC8A3 (solute carrier family 8 member A3): score 0.30; CTD; 1 papers
- SOD2 (superoxide dismutase 2): score 0.30; CTD; 1 papers
- SST (somatostatin): score 0.30; CTD; 3 papers
- SSTR2 (somatostatin receptor 2): score 0.30; CTD; 1 papers
- CDKL5 (cyclin dependent kinase like 5): score 0.30; CTD; 1 papers
- SYN2 (synapsin II): score 0.30; CTD; 1 papers
- TBCD (tubulin folding cofactor D): score 0.30; CTD; 1 papers
- TCF4 (transcription factor 4): score 0.30; CTD; 1 papers
- TRH (thyrotropin releasing hormone): score 0.30; CTD; 2 papers
- TSC1 (TSC complex subunit 1): score 0.30; CTD; 1 papers
- TSC2 (TSC complex subunit 2): score 0.30; CTD; 2 papers
- SLC30A1 (solute carrier family 30 member 1): score 0.30; CTD; 1 papers
- MPDZ (multiple PDZ domain crumbs cell polarity complex component): score 0.30; CTD; 1 papers
- NRP2 (neuropilin 2): score 0.30; CTD; 1 papers
- SIGMAR1 (sigma receptor chaperone 1): score 0.30; CTD; 1 papers
- PNKP (polynucleotide kinase 3'-phosphatase): score 0.30; CTD; 1 papers
- GHRL (ghrelin and obestatin prepropeptide): score 0.30; CTD; 1 papers
- RBFOX1 (RNA binding fox-1 homolog 1): score 0.30; CTD; 1 papers
- CNNM2 (cyclin and CBS domain divalent metal cation transport mediator 2): score 0.30; CTD; 1 papers
- PLPPR1 (phospholipid phosphatase related 1): score 0.30; CTD; 1 papers
- SLC17A7 (solute carrier family 17 member 7): score 0.30; CTD; 1 papers
- SLC12A5 (solute carrier family 12 member 5): score 0.30; CTD; 1 papers
- MIB1 (MIB E3 ubiquitin protein ligase 1): score 0.30; CTD; 1 papers
- PIGM (phosphatidylinositol glycan anchor biosynthesis class M): score 0.30; CTD; 1 papers
- HCN1 (hyperpolarization activated cyclic nucleotide gated potassium channel 1): score 0.30; CTD; 1 papers

Disease: Nonepileptic Seizures
UMLS: C3495874
